# PD091492

Organism: Homo sapiens
Source: Probes & Drugs

Targets (4):
- CHRNB2 (cholinergic receptor nicotinic beta 2 subunit): cellular pActivity 7.51
- CHRNA3 (cholinergic receptor nicotinic alpha 3 subunit): cellular pActivity 4.85
- CHRNA4 (cholinergic receptor nicotinic alpha 4 subunit): cellular pActivity 6.11
- CHRNB4 (cholinergic receptor nicotinic beta 4 subunit): cellular pActivity 6.11
